Organism: Homo sapiens
Source: Enrichr library PFOCR Pathways 2023
Set type: genes read from a pathway figure of a published paper
Resource: https://pfocr.wikipathways.org/

Genes (9):
- IRS2 (insulin receptor substrate 2)
- PTPN11 (protein tyrosine phosphatase non-receptor type 11)
- HRAS (HRas proto-oncogene, GTPase)
- SOST (sclerostin)
- INSR (insulin receptor)
- GRB14 (growth factor receptor bound protein 14)
- AGRP (agouti related neuropeptide)
- GRB2 (growth factor receptor bound protein 2)
- PPARG (peroxisome proliferator activated receptor gamma)

Set: PMC3618249 F3
Study: PMC3618249
